Organism: Homo sapiens
Source: Harmonizome dataset DISEASES Text-mining Gene-Disease Association Evidence Scores
Set type: disease
Association: gene-disease associations from automated text-mining of biomedical literature
Measurement: association by text-mining

Genes (1642):
CFTR, ATM, WRN, XPA, HBB, HBG2, HBA1, XPC, HBA2, ERCC2, ABCC6, HBE1, COL4A5, HBD, ERCC5, MYO7A, POLH, SCN2A, LMNA, MRE11, COL4A3, FTH1, FTL, DDB1, DNASE1,
USH2A, ATRX, COL4A4, FLNC, NBN, ELANE, ERCC4, HPS1, USH1C, RAD50, CNGA3, SPINK5, CNGB3, LYST, PCDH15, BLM, CDH23, DDB2, TGM1, ZMPSTE24, GHR, TF, TP53, ERCC1, DNAH8,
EVC, HFE, ATP7B, IGF1, CLCA1, COL4A6, BCL11A, ERCC3, HBS1L, RECQL4, DNAH5, GTF2H4, CLCA4, AHSP, CYP21A2, CLCA2, MEFV, PRKDC, TMC6, H2AX, ATP7A, SLC26A3, TMC8, RAD23B, HAMP,
HBZ, CXCL8, CLRN1, EVC2, FERMT3, INS, MC2R, RAB27A, FANCA, TFRC, HPS3, DNAI1, ABCA12, HPS4, USH1G, ACAT1, GNAT2, SMN2, WHRN, INSR, AGXT, CHEK1, ADGRV1, AAAS, AP3B1,
ERCC6, SMN1, RECQL, ATR, KLF1, G6PD, MMAA, ALOX12B, CP, FGA, ITGB2, ALB, CD79A, SLC26A4, SPTB, LIG1, AIRE, RAD51, AGL, FGG, FGB, UROS, PRSS1, XRCC1, SBDS,
GLB1, P2RY2, MUC5B, FEN1, ALPL, BRCA1, ALPP, ALPG, DNAH11, SLC26A6, LIG4, DNAH9, F2, SERPINA1, NHERF1, ALDH3A2, ALOXE3, RECQL5, SAMHD1, AGPAT2, ERCC8, CTNS, CTSG, GTF2H5, HPS5,
CELA1, CELA3B, DHCR7, GAA, CETN2, PAH, IGFBP3, BPI, POLM, MPO, ABCG5, FANCD2, RPA2, HBQ1, OCA2, CUL4A, GALNS, ECM1, NIPAL4, GGCX, HBG1, PGBD3, TNF, TYRP1, CCDC39,
UBR1, NPRL3, PEPD, IFT80, APTX, ABCG8, AFP, SLC46A1, PNLIP, SMARCA4, NSD1, SPINK1, TFR2, MYB, HPS6, BLOC1S6, GALT, GBE1, HGD, SLPI, CTSC, KCNN4, PDE6C, LIG3, HJV,
FANCC, CAT, DNAI2, PKLR, SLC19A2, WFS1, POMC, ESCO2, POR, TYR, CFP, SLC3A1, MUC2, PKM, SLC26A9, BSCL2, RPA1, SMARCA2, IL1B, GOPC, ESCO1, CSH2, MKKS, ADO, CRP,
OBSL1, ALDH7A1, RSPH4A, SUMF2, RAD52, PCNT, MYO5A, PDZD7, CANX, MKS1, GCDH, SCNN1B, OGG1, CEP290, LYZ, ANO1, ATP6AP1, LMNB1, TLE5, PCNA, SLC7A9, GBA1, TOP3A, RAB38, CD4,
SOD2, ODAD1, MGAM, TYMP, LORICRIN, TOP1, RSPH9, RAD23A, TMPRSS6, SCNN1G, RMI1, SLC22A5, APRT, ASS1, XAB2, LTF, TREX1, UGT1A1, DNMT3B, FN1, HP, BBS1, FXN, RAD18, XRCC6,
FAH, ITGA2B, GGT1, HPR, CD34, XRCC3, BRCA2, MUC3A, SLC35C1, IDUA, ALMS1, TLR5, ITGAL, UVSSA, EPB41, KLK5, SUOX, BLOC1S3, BBS2, MCFD2, NPC1, CA2, BGLAP, ITGAM, MSH2,
CALM3, CALM2, HLA-C, SLC39A4, CDK7, DAXX, MUS81, MLPH, CALM1, DECR1, LCT, SMPD1, ETFDH, PARP1, GATA1, POLR2I, STX11, NME8, MUC4, ACAT2, SETX, NAGLU, UNC13D, MDC1, UGT1A6,
DNAAF11, WRNIP1, F3, TTPA, NAIP, MCPH1, SLC9A3, ABCA4, ANK1, FLG, STAR, MOCS1, GUSB, VPS33A, BLOC1S5, TRIM37, SPEF2, RPGR, KCNQ1, NME4, IGHA2, NME3, ICAM1, PIGA, CDKN1A,
PTH, CYP4F22, CUL7, WDR35, CNTLN, SMARCA1, F5, SLC25A13, RNASEH2A, GPX1, CEP152, NID1, GGT2P, AHI1, DYNC2H1, DEFB1, ABCC8, SUMF1, CLDN16, DNAAF2, ARSH, CYGB, DARS2, LAMP1, ABCC1,
TRIM29, FOXJ1, GPX5, BRIP1, DRC2, TLR4, GPX4, SLC4A1, ZBTB24, SMARCAL1, SUN1, HSPA8, NTRK1, RMI2, GJB2, MIPEP, DNA2, FKTN, PRSS8, ADSL, MYH9, FERMT1, LMAN1, XRCC4, FANCE,
CCDC40, TLR2, NEU1, NPHS1, BBS4, SLC40A1, GALNT3, SLC45A2, NHEJ1, DNAAF1, SRSF1, PMM2, CD63, FANCF, DHFR, BRWD1, VIP, VDR, IFRD1, ENPP1, PRF1, SEC23B, SCNN1A, REV1, PROS1,
TTC7A, S100A8, NPHP1, ARSB, CAMP, UNG, MCOLN1, GSR, CUBN, NPAT, COL4A1, ABHD5, GADD45A, ATP6V0A2, WDR19, DNAH14, DNAH12, GSTA1, ACAA2, SFTPD, EPO, BBS10, DNAAF5, GOT2, CLCF1,
TCL1A, MTHFR, ACTG1, PCCB, ACTB, RHCE, GALC, PDLIM1, ROBO3, NEIL1, TGFB1, GALK1, POLI, ALDH5A1, DHCR24, TTC21B, PRSS3, ASPA, ODAD2, DSG1, CYP27A1, GPN1, POLL, IGHMBP2, GSTA3,
EMD, TMEM216, HHAT, GDF15, GSTA2, GSTA4, UBA2, OR51V1, OR52A5, OR51A1P, AMMECR1, VWF, PANK2, ROGDI, CRLF1, HRAS, NPC2, RASGRP2, B3GLCT, MDM2, GTF2E2, CLPS, MCCC1, SPTA1, VCAM1,
SLC34A2, PEX7, EMG1, JUN, F8, SACS, GNE, NHERF2, PRKN, RSPH1, PRTN3, NME2, SERPINC1, SLC25A15, IL6, HPSE2, SLC12A6, EIF2B2, RHD, TJP1, LPL, CBS, RNASE3, H3-3B, H3-3A,
GOT1, ARL6, EIF2AK1, BCS1L, NFKBIA, MRPS7, KLK7, TYROBP, POMGNT1, MVK, ANTXR2, GORAB, DYM, HLA-A, IFT140, REG3A, CCK, FANCG, MLH1, H2AC14, H2AC7, BEST1, GBA2, SLC29A3, H2AZ2,
PGM3, H2AB2, MACROH2A2, H2AB1, TMEM67, H2AJ, H2AC12, H2AC17, INTS5, SLC12A7, AHSA1, SLC26A2, IVL, EPM2A, GUCY2C, H2AC8, H2AC4, NSDHL, BBS5, ARSA, ADA, BCKDHB, KRT13, CC2D2A, GSN,
H2AC11, GSK3B, TDP1, GAN, RSPO4, ANXA5, REN, MLC1, ABCA1, GRHPR, SLC35D3, CSTB, MSMO1, MUTYH, OR51B5, FGFR2, SCARB2, STN1, ANPEP, TOPBP1, CYP51A1, CR1, CSN1S1, SLC4A4, CCDC8,
MMP9, CYP27B1, IGBP1, S100A9, CTRC, RAD54B, SFTPB, ABCB1, TCIRG1, NCF4, H3-7, UMOD, HDAC9, ETFB, SLC26A11, BTD, MACROH2A1, SUPT4H1, GCG, CMC4, SLC12A3, SELE, FAM20A, TXN, SIRT1,
G6PC1, NDC1, SH2D1A, ACAA1, TBCE, RFC5, COL1A2, CDC25A, CCN6, TREH, DCLRE1C, NPR1, BANF1, ITGA2, MTTP, CSF2, GPER1, C1D, PTCH1, PYCR1, RNF168, ARL13B, CD40LG, ADCY10, FHL2,
MGP, ALPI, CXCR2, AOX1, UBR2, MPLKIP, VPS16, AP3M2, DNAAF19, ABCC2, NT5E, F7, HADHA, GNPTG, FABP9, ABCC4, CASR, HSPA4, TERF1, AKT1, SRD5A2, LEP, CCL17, H4C3, H4C2,
H4C1, H4C6, H4C5, H4C4, H4C12, H4C11, H4C9, H4C8, H4C15, KAT5, H4C14, CXCR1, USP7, CD36, H4C13, H4C16, EXO1, ST14, GSTP1, CLCN2, SEC24B, DDX11L8, DDX11, CDCA5, PURG,
DNAH7, CFAP97, CTDSPL2, MANBA, ATP12A, CHST6, UBA1, ABCA3, ATP4A, CASP3, DAG1, GNPAT, SNAPIN, HGSNAT, HDAC2, HSP90AA1, CLCN3, LMNB2, SERPINE2, F9, DPCD, BLOC1S1, KCNV2, MYD88, DYNC1H1,
IMMT, OPLAH, CFHR5, CPAP, AK7, SELP, SYPL1, SP1, TXNDC2, PKP1, ABCC3, PML, SPINK9, VPS13A, MAPK14, LRP5, MUC7, FOXG1, F10, RABGGTA, FLNA, TTR, PLCB2, GLDC, CUL5,
GSS, TOB1, LGALS7, IQCB1, RCE1, CHIT1, BBOX1, CDC25C, ZNF830, ABCA17P, NEDD4L, MAN2B1, C5AR1, ATRIP, KRT18, GPR132, CFAP57, ATMIN, IARS1, ZNF496, KNG1, SCARB1, PCCA, PHGDH, DDX19B,
RIPK4, DDX21, ACSL4, ITPK1, DNMT3L, CDA, ADAMTSL2, HPRT1, STXBP2, SFTPA1, DNAH1, GPI, HMGCL, SLC2A10, ACP3, OTOP2, ACE, VPS33B, GEN1, DGUOK, RNASEH2B, LPO, PDZD8, OR51B6, OR51B2,
CLNK, IL1A, ATP5PF, INTU, SLC26A5, CCBE1, CD6, FAM20C, PLG, CDT1, NDUFA5, ITGA4, SLC6A14, LAP3, SLC30A1, MPI, APOB, ACKR1, DNALI1, HSD3B2, KCNK5, GSTM1, ANO6, MMUT, GAPDH,
SLC2A2, IL10, MUC1, OTOP3, VPS9D1, GPIHBP1, CNTN3, MGAT2, CXCL1, COMMD1, PHF12, PPY, MARCKS, ASL, IFT43, KRT10, DNAL1, TIMP1, COX5A, POLG, CDKN2A, CYP17A1, KCNJ1, RRP8, PGBD5,
SLC25A2, INVS, EIF2AK3, NBEA, LINC01587, FURIN, SGK1, TPI1, CDSN, HK1, RFC3, SMC3, DCLK3, LY96, GNAT3, CD151, EEF1A1, TAMALIN, WNK1, TRPM6, CXCL2, CBX5, SAA1, BAX, CFI,
FRAS1, ALAS2, GZMH, PNKP, HEXA, CFAP161, CD37, FYB1, SERPINB1, TRAC, LCN2, MS4A2, POT1, ALDH4A1, SLC11A2, PANK1, ESD, SLC25A20, OR52A4P, PON1, LOX, PLA2G5, GC, CAV1, TNFRSF11B,
NEDD4, CILK1, OPN1MW2, RFC4, SAMD9, QKI, APPL1, DEFB4A, ADRB2, MMP12, IL2, DSC1, RAB32, NR2E3, LAMP2, RPE65, ZNF24, B2M, HSPD1, CD59, PRDX2, TMC4, IPO11, PGK1, TULP4,
SI, GJB4, VSX1, CST3, PGD, NELFCD, RPGRIP1L, DEK, RD3, ADCY2, RHO, SHH, RAD17, RPS3, SMG1, ABO, PLCZ1, NME1, MGAT4C, GSTT4, ZKSCAN7, GSTT1, DCAF17, TMC3, DEFB106A,
MBL2, GNRH1, MRAP, CPA6, SPHAR, IKBKG, KL, CDC7, KRT40, EPOR, SALL2, FREM1, FUT2, HPD, SEBOX, CTSS, TUB, SELL, RNASEH2C, SLC27A4, GHRH, H2AC20, ASAH1, H2AC18, H2AC19,
OPN1LW, SFTPA2, BTNL2, DPYD, PDE7B, PRDX5, CARD17P, PCDH11Y, OCLN, CAPN3, HMGN1, SLC5A1, SVIP, PDS5B, NINL, IVD, CFB, EML1, MED20, HSH2D, DARS1, PLRG1, CBLIF, OPN1MW, PLA2G2C,
TEKT2, KEL, HMOX1, FOS, NME7, BLOC1S4, RAB33A, FANCM, SOX6, CD5, SMAD3, ETFA, MTCP1, NHERF4, NPHS2, PTGR1, SLC7A7, ZNF271P, PNP, EML2, VSTM2B, ASZ1, SLC4A2, JAK2, LAX1,
NHLRC1, IL9R, ZNF462, SLC26A8, APEH, ABCB4, TGM2, BBS9, ELP1, GMPPA, ZFPM1, KCNMB4, OAT, KCNJ10, DLK1, OTOP1, ODAD3, CTSK, VCP, HLA-B, STAT5B, CIAO2B, ZNF536, PFKM, CLDN19,
CCL2, TNFRSF1A, GH1, GP2, SCGB1A1, MYO9A, CREB1, KCNE1, KPNA2, PRKG1, LMX1B, BUB1B, OPHN1, IGFBP2, F12, KCNJ11, TRH, GCLC, DNMT1, PIK3R4, MTOR, PCDH11X, CREBBP, DYNC2I2, IL3,
CTCF, MPG, CTRL, RFC2, CKAP2, ARG1, VKORC1, NALCN, GAMT, USB1, S100A10, SMO, TMPRSS15, PRPF19, SUMO3, LAMB2, RFC1, IRS1, RAB3GAP1, KLK6, GALE, C3, FUT3, SEC24A, GJD4,
NOTCH1, HSD11B2, FBN1, XYLT1, FBP1, ATP8B1, CLEC19A, UGT1A3, PC, PDE6B, ZNF469, PPARG, TAT, ALDOB, DYNLT2, GIP, KRT14, MRPL49, SUMO2, SPEM1, ZNF397, ATL1, E2F1, LAMA5, NIPBL,
ETHE1, GPHN, TGM5, CEP57, RND3, PLA2G4C, LCAT, SLX4, HLA-DQA1, CALU, CDC6, FDXR, EXOG, SCARF2, PGGT1B, TMEM231, CRB1, CYP11B2, SAA2, HLA-DQA2, HYCC1, KCNAB3, KRT1, SRI, VTI1B,
CYB5A, PRG4, NR2C2, ADGRG1, NGF, AGA, UGT1A10, UGT1A8, IGF1R, FUT4, PDE5A, TGM3, UGT1A5, CIB2, CYP11B1, IRS2, SPG7, TMC2, KIFBP, DCAF7, HINFP, TOM1, ACADVL, FGF23, P2RY4,
CBL, DHX9, NCAM1, SPIDR, PDZK1, RHOQ, PAPSS1, SRY, BBS7, CTSD, AHSG, DTNBP1, RNF111, HMGB1, BPIFA1, RACK1, ITGB6, DMD, CPB1, CD19, PCARE, DNM2, ERLEC1, CCNH, PLK4,
ODC1, SLC37A4, F13B, TMEM164, MPIG6B, EZR, RRM1, FMO3, ANO2, PIGM, KCNE3, ST3GAL4, AP2B1, SIGIRR, MMP2, HEPH, POFUT4, GRB2, EML5, HLCS, COL10A1, MMP3, PLA2G1B, BSND, CEACAM8,
CNTROB, TOLLIP, PREPL, LMF1, HADHB, SGCG, TTL, SLC1A5, ALDH8A1, COPE, CLCNKB, RFX1, STIM1, NABP2, TBC1D24, TWNK, CYP1B1, PNPLA1, STS, ZNF407, CDK1, PRIMPOL, CYB5R3, POMT1, GALNT11,
IGHG2, SEC23A, CHML, SFTA3, TSKU, RNMT, TTLL1, IL11RA, GRIA4, NFKBIB, ADRA1D, TFAM, EYA1, TCN2, DUOX1, TNXB, UBE2N, EIF2S1, TERT, FPR2, MOCOS, TPP1, VWA2, LUC7L, SIL1,
FHL1, SPO11, CEP250, ALOX15B, PPP2CB, KCNF1, ATCAY, H3C3, H3C1, H3C6, H3C10, RFX6, EYS, TREM2, EGFR, NOS2, WDFY3, LBP, PBLD, AICDA, GUCY2D, SLC6A6, ANXA1, SARS1, TNKS,
MCCC2, BECN1, TH, ZNF396, CALCA, SPAG6, RNF34, PLCB3, BOD1, GGNBP1, LAMA2, CYP4F8, ACHE, MUC17, M6PR, CENPL, UNC80, TRIO, ARSL, SFSWAP, GMDS, ITGB4, TCN1, MOCS3, TYRO3,
IL17A, TEX28P2, TEX28, ARFGEF2, MMP7, SLC38A8, DUOX2, MARK2, UBA6, ACTN4, AQP5, MCM8, SMOC1, ARL6IP5, VDAC1, TNS4, P2RY14, GNPTAB, NUDT2, UBXN1, SLC2A1, EIF2B1, XRCC5, MMD, ABT1,
AKAP7, CDHR5, ANK3, ATP6V0A1, MSH6, REV3L, S100A12, RASGRP1, FRMD6, SYVN1, RAB11FIP4, CD44, MPL, WDFY2, TAC1, RBP3, FKBP1A, SULT1E1, TSPO, PIAS1, MYO5C, HTR5A, RPGRIP1, NPHP4, NPHP3,
GLIS2, XPNPEP3, IFT172, NEK9, NEK1, KIF3A, RAD54L, NEK8, EDNRB, OFD1, CEP164, TTC8, SDCCAG8, IFT122, CCDC28B, GPR143, DRC7, CC2D2B, SLC24A5, SMC1A, IFT88, CSPP1, IFT46, RPS19, VPS11,
CEP76, VPS39, C2CD3, TRIM32, DCT, GLI1, PAX3, BBS12, PKD1, COA8, PMEL, MC1R, MITF, PKD2, RPN2, ARL3, PCM1, NUP107, ABCC12, HYDIN, B9D2, B9D1, CLEC2A, NIN, FES,
PEX2, PRICKLE2, PSMB8, PTCH2, IFT54, JAK3, RPS18P12, RPS18, PLEK, HNF1B, GJB3, ARL2, ZMYND10, PPIE, INPP5A, LZTFL1, PACRG, ANXA7, ZW10, ENY2, PROP1, RAD54L2, JAM3, IFT27, RAB8A,
SOX8, DYNC2I1, ISLR2, PLEKHG5, BGN, DXO, ASPM, RPP25, GPS1, CYS1, POC1B, STK32B, ARHGDIG, LYPD1, PHPT1, G6PC3, CDC45, PPM1E, ZWINT, CTSL, PIGH, NRK, NSD3, FRRS1L, AGK,
PKHD1, CHKA, ANKH, PEX5, IL1RAPL2, TINAG, EPPIN, HSD17B10, EP300, FA2H, DYRK1A, FGFR3, TARP, PDE6D, BAIAP3, LRMDA, DKC1, ZNF143, NUDT1, EDN3, EXOC4, PEX6, RNASEH1, RAD21, ANKS6,
PDXP, ISLR, HESX1, CRX, CCNB2, FGFR1, INPP5E, CDC14A, TRAPPC3, SMARCD1, ZBTB14, GNMT, RBBP8, TAF11, INCENP, ZKSCAN1, RNF135, BTAF1, FOXM1, IFT22, TAF7, CRIPT, CEP131, STOML3, RNF2,
UNC119B, SMARCD2, GLIS1, MECP2, KLF11, FOXK1, TRAPPC8, ADCY9, PLXDC2, ZNF23, LPIN1, DRC4, RSPH6A, WDPCP, SLC41A3, PQBP1, GLI2, SPOP, DPM2, INSC, THAP1, SCARA3, CEP70, SLC41A1, HERC2,
TSLP, KIFC3, DVL1, IFNA1, NR2E1, SMC5, DPY19L2, EMC10, SLC24A4, DCTN5, FOXK2, RASIP1, SERPINB2, KRT81, POLE2, B4GALT7, SLC41A2, STK36, RBSN, TRAF4, EME1, XYLT2, TCTN2, BLOC1S2, TAF12,
GMPPB, TRAF5, DGAT2L6, ITGB8, RAG1, SPAG17, PIGC, TAFAZZIN, MRM2, CHD3, FERMT2, EPB42, MCHR1, NSMAF, C1QBP, ITGAD, CBX3, ABCA9, FGFRL1, MYO3B, ABCG1, ABCC11, ZFP36L1, ITGB7, NCR2,
PKD1L1, PNPLA6, RAG2, MAP2K4, NDUFAB1, ABCA10, PLLP, ABCA6, RFX3, MAPRE2, TRAF6, PEX1, SLC7A4, GALNT16, AP3D1, KIF22, DPH1, NPAS3, PIGP, FGF13, MFAP2, TREX2, EIF4EBP1, CCNO, MED25,
GON4L, KRT9, ECI1, UBE2E3, OPN1SW, SSTR3, SMARCC2, SMARCD3, MLANA, PPP6C, HOOK1, KCNN3, GNG7, TRIOBP, VGLL3, PLK1, IGFBP6

Gene set: autosomal recessive disease
An autosomal genetic disease that is characterized by the presence of two mutated copies of the gene, both of which must be present in order for the disease or trait to develop. (Human Disease Ontology, DOID_0050737)
